Organism: Homo sapiens
Source: Gene Ontology annotations
Aspect: biological process
Evidence codes: IBA biological aspect of ancestor; IDA direct assay; IEA electronic annotation; ISS sequence or structural similarity; TAS traceable author statement

Genes annotated directly (4):
- FUCA1 (alpha-L-fucosidase 1): involved in, IDA PMID:19666478; IEA; IBA
- FUCA2 (alpha-L-fucosidase 2): involved in, IDA PMID:19666478; IEA; IBA
- FUOM: involved in, ISS; IBA; IEA
- FPGT (fucose-1-phosphate guanylyltransferase): involved in, TAS PMID:9804772

Further genes annotated to more specific terms (10):
- FUT1 (fucosyltransferase 1 (H blood group))
- FUT2 (fucosyltransferase 2 (H blood group))
- FUT4 (fucosyltransferase 4)
- FUT5 (fucosyltransferase 5)
- FUT6 (fucosyltransferase 6)
- FUT7 (fucosyltransferase 7)
- FUT8 (fucosyltransferase 8)
- FUT9 (fucosyltransferase 9)
- HSD17B14 (hydroxysteroid 17-beta dehydrogenase 14)
- POFUT3 (protein O-fucosyltransferase 3)

GO term: fucose metabolic process
The chemical reactions and pathways involving fucose, or 6-deoxygalactose, which has two enantiomers, D-fucose and L-fucose.
Identifier: GO:0006004
Synonyms: fucose metabolism
Parent terms: is a hexose metabolic process
Child terms with annotated genes: L-fucose metabolic process (10)
